ZNF480 (Homo sapiens): relations recorded in curated interaction databases

ZNF480 interacts with CCNDBP1 (IntAct/BioGRID) [PMID 32296183]; CUL3 (BioGRID) [PMID 35563538]; CUL9 (BioGRID) [PMID 33961781]; KDM1A (IntAct/BioGRID) [PMID 23455924]; LTBP2 (BioGRID) [PMID 33961781]; NOTCH2 (BioGRID) [PMID 33961781]; TRIM28 (BioGRID) [PMID 33961781]; ZNF467 (BioGRID) [PMID 33961781].